# mitotic sister chromatid cohesion (GO:0007064)

Organism: Drosophila melanogaster
Source: FlyEnrichr library GO Biological Process 2018
Set type: genes annotated to a Gene Ontology biological process

Genes (10):
- CG11788 (uncharacterized protein)
- dmt (dalmatian)
- eco (Establishment of cohesion)
- Mau2 (Mau2 sister chromatid cohesion factor)
- Nipped-B (Nipped-B)
- pds5 (precocious dissociation of sisters 5)
- Rbf (Retinoblastoma-family protein)
- SA1 (Stromalin 1)
- san (separation anxiety)
- vtd (verthandi)
